cytoplasmic translational initiation
Sus scrofa, Gene Ontology annotations

The process preceding formation of the peptide bond between the first two amino acids of a protein in the cytoplasm. This includes the formation of a complex of the ribosome, mRNA or circRNA, and an initiation complex that contains the first aminoacyl-tRNA.

Identifier: GO:0002183
Parent terms: is a translational initiation; part of cytoplasmic translation
Child terms with annotated genes: formation of translation preinitiation complex (5); formation of cytoplasmic translation initiation complex (15); translation reinitiation (4); cap-dependent translational initiation (2)
Aspect: biological process
Evidence codes: IBA biological aspect of ancestor; IEA electronic annotation; ISS sequence or structural similarity

Genes annotated directly (4):
- EIF2B3 (eukaryotic translation initiation factor 2B subunit gamma): involved in, IBA
- EIF2S3 (eukaryotic translation initiation factor 2 subunit gamma): involved in, ISS PMID:31836389
- EIF3I (eukaryotic translation initiation factor 3 subunit I): involved in, IBA; IEA
- EIF3M (eukaryotic translation initiation factor 3 subunit M): involved in, IBA; IEA

Genes annotated directly: involved in, IEA (16):
EIF3L, EIF2S2, EIF3J, EIF3F, LOC102161719, EIF4A1, EIF3C, EIF3K, DENR, EIF3D, EIF3A, EIF3G, EIF2B2, EIF2B5, EIF3E, EIF3H

Further genes annotated to more specific terms (8):
- LOC100624149 (eukaryotic translation initiation factor 2 subunit 3)
- LOC100738684 (malignant T-cell-amplified sequence 1)
- EIF5 (eukaryotic translation initiation factor 5)
- EIF2D (eukaryotic translation initiation factor 2D)
- EIF2S3B
- SLBP (stem-loop histone mRNA binding protein)
- MCTS1 (MCTS1 re-initiation and release factor)
- I3LLC8
